Disease: peripartum cardiomyopathy
Species: Rattus norvegicus
Database: Alliance of Genome Resources disease annotations
Description: A dilated cardiomyopathy that is characterized by a weakness of the heart muscle that begins sometime during the final month of pregnancy through about five months after delivery.
Identifier: DOID:9997
Synonyms: antepartum peripartum cardiomyopathy; postpartum peripartum cardiomyopathy
Parent terms: is a dilated cardiomyopathy
Evidence codes: IEA electronic annotation

Associated genes (1):
- Stat3 (signal transducer and activator of transcription 3): implicated via orthology, IEA based on Stat3 (Mmu)
